Set: KEGG_GLYCEROPHOSPHOLIPID_METABOLISM
Species: Homo sapiens
Database: MSigDB 2026.2.Hs, KEGG legacy pathways
Description: Glycerophospholipid metabolism
Exact source: hsa00564

Members (77):
- PCYT1B (phosphate cytidylyltransferase 1B, choline)
- DGKQ (diacylglycerol kinase theta)
- CHAT (choline O-acetyltransferase)
- PLA2G2D (phospholipase A2 group IID)
- TAFAZZIN (tafazzin, phospholipid-lysophospholipid transacylase)
- LCAT (lecithin-cholesterol acyltransferase)
- DGKB (diacylglycerol kinase beta)
- GPAM (glycerol-3-phosphate acyltransferase, mitochondrial)
- PHOSPHO1 (phosphoethanolamine/phosphocholine phosphatase 1)
- DGKH (diacylglycerol kinase eta)
- PLA2G4B (phospholipase A2 group IVB)
- PLA2G4A (phospholipase A2 group IVA)
- DGKA (diacylglycerol kinase alpha)
- PTDSS2 (phosphatidylserine synthase 2)
- MBOAT2 (membrane bound glycerophospholipid O-acyltransferase 2)
- GPD1 (glycerol-3-phosphate dehydrogenase 1)
- DGKG (diacylglycerol kinase gamma)
- LPGAT1 (lysophosphatidylglycerol acyltransferase 1)
- CDIPT (CDP-diacylglycerol--inositol 3-phosphatidyltransferase)
- GNPAT (glyceronephosphate O-acyltransferase)
- CHKA (choline kinase alpha)
- PLA2G2A (phospholipase A2 group IIA)
- ETNK1 (ethanolamine kinase 1)
- PLA2G2F (phospholipase A2 group IIF)
- AGPAT3 (1-acylglycerol-3-phosphate O-acyltransferase 3)
- LYPLA1 (lysophospholipase 1)
- PLPP3 (phospholipid phosphatase 3)
- DGKE (diacylglycerol kinase epsilon)
- PLA2G12B (phospholipase A2 group XIIB)
- CHPT1 (choline phosphotransferase 1)
- PLD1 (phospholipase D1)
- PGS1 (phosphatidylglycerophosphate synthase 1)
- CDS2 (CDP-diacylglycerol synthase 2)
- MBOAT7 (membrane bound acylglycerophosphatidylinositol O-acyltransferase MBOAT7)
- PLA2G6 (phospholipase A2 group VI)
- LPCAT4 (lysophosphatidylcholine acyltransferase 4)
- PCYT2 (phosphate cytidylyltransferase 2, ethanolamine)
- JMJD7-PLA2G4B (JMJD7-PLA2G4B readthrough)
- PEMT (phosphatidylethanolamine N-methyltransferase)
- CRLS1 (cardiolipin synthase 1)
- PLD2 (phospholipase D2)
- PLA2G2E (phospholipase A2 group IIE)
- DGKZ (diacylglycerol kinase zeta)
- PLA2G5 (phospholipase A2 group V)
- CDS1 (CDP-diacylglycerol synthase 1)
- AGPAT2 (1-acylglycerol-3-phosphate O-acyltransferase 2)
- LPCAT1 (lysophosphatidylcholine acyltransferase 1)
- ETNK2 (ethanolamine kinase 2)
- DGKI (diacylglycerol kinase iota)
- LPCAT3 (lysophosphatidylcholine acyltransferase 3)
- PLA2G12A (phospholipase A2 group XIIA)
- ACHE (acetylcholinesterase (Yt blood group))
- PLPP1 (phospholipid phosphatase 1)
- GPAT2 (glycerol-3-phosphate acyltransferase 2, mitochondrial)
- LCLAT1 (lysocardiolipin acyltransferase 1)
- PLA2G10 (phospholipase A2 group X)
- PLA2G15 (phospholipase A2 group XV)
- LYPLA2 (lysophospholipase 2)
- PLA2G4E (phospholipase A2 group IVE)
- DGKD (diacylglycerol kinase delta)
- MBOAT1 (membrane bound glycerophospholipid O-acyltransferase 1)
- CHKB (choline kinase beta)
- ADPRM (ADP-ribose/CDP-alcohol diphosphatase, manganese dependent)
- LPCAT2 (lysophosphatidylcholine acyltransferase 2)
- PLA2G2C (phospholipase A2 group IIC)
- PCYT1A (phosphate cytidylyltransferase 1A, choline)
- PLA2G3 (phospholipase A2 group III)
- AGPAT4 (1-acylglycerol-3-phosphate O-acyltransferase 4)
- AGPAT1 (1-acylglycerol-3-phosphate O-acyltransferase 1)
- GPD2 (glycerol-3-phosphate dehydrogenase 2)
- PLPP2 (phospholipid phosphatase 2)
- PLA2G1B (phospholipase A2 group IB)
- PTDSS1 (phosphatidylserine synthase 1)
- PISD (phosphatidylserine decarboxylase)
- GPAT3 (glycerol-3-phosphate acyltransferase 3)
- GPAT4 (glycerol-3-phosphate acyltransferase 4)
- GPD1L (glycerol-3-phosphate dehydrogenase 1 like)
